GO term: G protein-coupled photoreceptor activity
Species: Rattus norvegicus
Database: Gene Ontology annotations
Description: Combining with incidental electromagnetic radiation, particularly visible light, and transmitting the signal across the membrane by activating an associated G-protein; promotes the exchange of GDP for GTP on the alpha subunit of a heterotrimeric G-protein complex.
Identifier: GO:0008020
Synonyms: G protein coupled photoreceptor activity; G-protein coupled photoreceptor activity; photoreceptor activity, G-protein coupled
Parent terms: is a G protein-coupled receptor activity; is a photoreceptor activity
Aspect: molecular function
Evidence codes: IBA biological aspect of ancestor; IDA direct assay; IEA electronic annotation; ISO sequence orthology; ISS sequence or structural similarity

Genes annotated directly (5):
- Opn1mw (opsin 1, medium wave sensitive): enables, IBA; ISO
- Opn3 (opsin 3): enables, IBA; IEA; ISO
- Opn4 (opsin 4): enables, IDA PMID:11834834; IBA; IEA; ISO
- Opn5 (opsin 5): enables, IBA; ISO
- Rho (rhodopsin): enables, ISS; IBA

Genes annotated directly: enables, IBA (4):
Gpr52, Opn1sw, Rgr, Gpr88
